# positive regulation of lyase activity

Organism: Homo sapiens
Source: miEAA, miRPathDB GO Biological process mature

microRNAs (1):
- hsa-miR-200c-3p
